# GO0030210 heparin biosynthetic process

Organism: Homo sapiens
Source: miEAA, miRWalk GO mature

microRNAs (13):
- hsa-miR-218-5p
- hsa-miR-193b-3p
- hsa-miR-296-3p
- hsa-miR-124-3p
- hsa-miR-484
- hsa-miR-126-5p
- hsa-miR-30b-5p
- hsa-miR-16-5p
- hsa-miR-92a-3p
- hsa-miR-375-3p
- hsa-miR-335-5p
- hsa-let-7e-5p
- hsa-miR-331-3p
